Organism: Mus musculus
Source: PANTHER Pathway, Enrichment Map gene sets
Note: members projected from human orthologs

Genes (2):
Acss2 Acss1

Pathway: Acetate utilization
Identifier: P02722
